GO term: positive regulation of macrophage cytokine production
Species: Macaca mulatta
Database: Gene Ontology annotations
Description: Any process that increases the rate, frequency or extent of macrophage cytokine production. Macrophage cytokine production is the appearance of a chemokine due to biosynthesis or secretion following a cellular stimulus, resulting in an increase in its intracellular or extracellular levels.
Identifier: GO:0060907
Parent terms: is a regulation of macrophage cytokine production; is a positive regulation of myeloid leukocyte cytokine production involved in immune response
Regulates: positively regulates macrophage cytokine production
Aspect: biological process
Evidence codes: IBA biological aspect of ancestor; IEA electronic annotation

Genes annotated directly (1):
- CD74 (CD74 molecule): involved in, IBA; IEA

Genes annotated directly: involved in, IEA (4):
SIRT1, WNT5A, SEMA7A, LAPTM5
